Cell type: Epithelial cell, Brain
Species: Homo sapiens
Database: CellMarker 2.0
Cell Ontology: CL:0000066
Papers: Single-nucleus transcriptome analysis of human brain immune response in patients with severe COVID-19. Genome medicine 2021 (PMID 34281603)
Tissue: Brain
Condition: normal

Marker genes (1):
- HTR2C (5-hydroxytryptamine receptor 2C): experiment (PMID 34281603)
